# DG(22:1n9/0:0/22:2n6)

Organism: Homo sapiens
Source: Harmonizome dataset HMDB Metabolites of Enzymes
Set type: metabolite
Association: protein-metabolite associations by manual literature curation
Measurement: association by literature curation

Genes (108):
- CEL (carboxyl ester lipase)
- PNLIPRP2 (pancreatic lipase related protein 2 (gene/pseudogene))
- VAV3 (vav guanine nucleotide exchange factor 3)
- KSR2 (kinase suppressor of ras 2)
- RASGRP2 (RAS guanyl releasing protein 2)
- ARAF (A-Raf proto-oncogene, serine/threonine kinase)
- DGKA (diacylglycerol kinase alpha)
- RASSF1 (Ras association domain family member 1)
- PRKCI (protein kinase C iota)
- PLCB2 (phospholipase C beta 2)
- PNLIP (pancreatic lipase)
- PRKD2 (protein kinase D2)
- PITPNM1 (phosphatidylinositol transfer protein membrane associated 1)
- CHPT1 (choline phosphotransferase 1)
- PLCH1 (phospholipase C eta 1)
- PLCG1 (phospholipase C gamma 1)
- VAV2 (vav guanine nucleotide exchange factor 2)
- AGK (acylglycerol kinase)
- LIPF (lipase F, gastric type)
- PNLIPRP1 (pancreatic lipase related protein 1)
- MOGAT1 (monoacylglycerol O-acyltransferase 1)
- TNS2 (tensin 2)
- PLCH2 (phospholipase C eta 2)
- KSR1 (kinase suppressor of ras 1)
- ARHGEF28 (Rho guanine nucleotide exchange factor 28)
- TRPC3 (transient receptor potential cation channel subfamily C member 3)
- PLPP1 (phospholipid phosphatase 1)
- PRKD1 (protein kinase D1)
- SGMS2 (sphingomyelin synthase 2)
- DGKI (diacylglycerol kinase iota)
- DGAT1 (diacylglycerol O-acyltransferase 1)
- UNC13B (unc-13 homolog B)
- TRPC6 (transient receptor potential cation channel subfamily C member 6)
- AWAT2 (acyl-CoA wax alcohol acyltransferase 2)
- ARHGAP29 (Rho GTPase activating protein 29)
- MOGAT2 (monoacylglycerol O-acyltransferase 2)
- LIPE (lipase E, hormone sensitive type)
- PNPLA4 (patatin like domain 4, phospholipase and triacylglycerol lipase)
- PRKCH (protein kinase C eta)
- RAF1 (Raf-1 proto-oncogene, serine/threonine kinase)
- SLC27A1 (solute carrier family 27 member 1)
- PRKCQ (protein kinase C theta)
- RASGRP1 (RAS guanyl releasing protein 1)
- DGAT2L6 (diacylglycerol O-acyltransferase 2 like 6)
- PNPLA3 (patatin like domain 3, 1-acylglycerol-3-phosphate O-acyltransferase)
- CDIPT (CDP-diacylglycerol--inositol 3-phosphatidyltransferase)
- DGKQ (diacylglycerol kinase theta)
- PLCB1 (phospholipase C beta 1)
- ROCK2 (Rho associated coiled-coil containing protein kinase 2)
- UNC13C (unc-13 homolog C)
- STAC3 (SH3 and cysteine rich domain 3)
- ARHGAP45 (Rho GTPase activating protein 45)
- DGKK (diacylglycerol kinase kappa)
- DAGLA (diacylglycerol lipase alpha)
- PCYT1A (phosphate cytidylyltransferase 1A, choline)
- DGKH (diacylglycerol kinase eta)
- PLCD1 (phospholipase C delta 1)
- LIPG (lipase G, endothelial type)
- PLCB3 (phospholipase C beta 3)
- CDS2 (CDP-diacylglycerol synthase 2)
- AKAP13 (A-kinase anchoring protein 13)
- PRKCB (protein kinase C beta)
- PLCD4 (phospholipase C delta 4)
- PRKCE (protein kinase C epsilon)
- ROCK1 (Rho associated coiled-coil containing protein kinase 1)
- CIT (citron rho-interacting serine/threonine kinase)
- CDC42BPB (CDC42 binding protein kinase beta)
- MOGAT3 (monoacylglycerol O-acyltransferase 3)
- DGKB (diacylglycerol kinase beta)
- DGKE (diacylglycerol kinase epsilon)
- DGKG (diacylglycerol kinase gamma)
- PNPLA2 (patatin like domain 2, triacylglycerol lipase)
- BRAF (B-Raf proto-oncogene, serine/threonine kinase)
- UNC13A (unc-13 homolog A)
- PRKCA (protein kinase C alpha)
- PLCB4 (phospholipase C beta 4)
- DGAT2 (diacylglycerol O-acyltransferase 2)
- GAL3ST1 (galactose-3-O-sulfotransferase 1)
- LIPC (lipase C, hepatic type)
- ARHGEF2 (Rho/Rac guanine nucleotide exchange factor 2)
- AWAT1 (acyl-CoA wax alcohol acyltransferase 1)
- PRKD3 (protein kinase D3)
- LPL (lipoprotein lipase)
- PRKCG (protein kinase C gamma)
- DEF8 (differentially expressed in FDCP 8 homolog)
- DGKD (diacylglycerol kinase delta)
- RAPGEF2 (Rap guanine nucleotide exchange factor 2)
- PLCE1 (phospholipase C epsilon 1)
- PLPP2 (phospholipid phosphatase 2)
- PLPP3 (phospholipid phosphatase 3)
- PLCG2 (phospholipase C gamma 2)
- PNLIPRP3 (pancreatic lipase related protein 3)
- CDC42BPA (CDC42 binding protein kinase alpha)
- RASGRP4 (RAS guanyl releasing protein 4)
- PLEKHM1 (pleckstrin homology and RUN domain containing M1)
- PRKCD (protein kinase C delta)
- PLCD3 (phospholipase C delta 3)
- CDS1 (CDP-diacylglycerol synthase 1)
- PLEKHM3 (pleckstrin homology domain containing M3)
- PRKCZ (protein kinase C zeta)
- SGMS1 (sphingomyelin synthase 1)
- CDC42BPG (CDC42 binding protein kinase gamma)
- PGS1 (phosphatidylglycerophosphate synthase 1)
- PLCZ1 (phospholipase C zeta 1)
- GMIP (GEM interacting protein)
- DAGLB (diacylglycerol lipase beta)
- TRPC7 (transient receptor potential cation channel subfamily C member 7)
- MYO9B (myosin IXB)

Link: http://www.hmdb.ca/metabolites/HMDB56258
